# PD226118

Organism: Homo sapiens
Source: Probes & Drugs

Targets (7):
- FFP: biochemical pActivity 4.1
- KMT2A (lysine methyltransferase 2A): biochemical pActivity 4.4
- L3MBTL1 (L3MBTL histone methyl-lysine binding protein 1): biochemical pActivity 4.85
- MEN1 (menin 1): biochemical pActivity 4.4
- POLB (DNA polymerase beta): biochemical pActivity 4.65
- PVDQ: biochemical pActivity 5.51
- RORC (RAR related orphan receptor C): biochemical pActivity 4.5
